Organism: Rattus norvegicus
Source: miEAA, GO Annotations indirect mature

microRNAs (1):
- rno-miR-200a-3p

microRNA set: neural plate development (GO:0001840)
